mir-550
Homo sapiens, miEAA, miRBase Family precursor

microRNAs (5):
- hsa-mir-550a-1
- hsa-mir-550a-2
- hsa-mir-550a-3
- hsa-mir-550b-1
- hsa-mir-550b-2
